PMC10363146-41598 2023 38681 MOESM1 ESM.pdf-442-STAT3 STAT3
Homo sapiens, Enrichr library Rummagene transcription factors

Study: PMC10363146
Set type: gene sets mined from supplementary tables of open-access papers
Resource: https://rummagene.com/

Genes (23):
OLA1, NKX3-1, HSPA5, TIMP4, HSP90AB1, TNFAIP3, HES1, RNF149, WDR12, MAP4K4, RPL7L1, PPBP, SIRT1, AMMECR1L, URB2, SLC39A6, SERPINE1, UTP18, EIF2S1, HSP90AB3P, FASTKD2, GTPBP4, DPAGT1
